# single external naris

Organism: Mus musculus
Source: Mouse Genome Informatics, Mammalian Phenotype annotations of single-gene genotypes

presence of only one anterior opening to the nasal cavity as opposed to the normal two; usually associated with midline facial defects arising from cleavage anomalies

Genes whose perturbation gives this phenotype (1):
- Twsg1 (twisted gastrulation BMP signaling modulator 1): Twsg1<tm1.1Mboc>/Twsg1<tm1.1Mboc> PMID:15013800

Identifier: MP:0013790
Synonyms: mono nostril; single anterior naris; single nostril
Parent terms: is a abnormal external nares morphology
